# nucleus (part 2 of 2)

Organism: Danio rerio
Source: Gene Ontology annotations
Aspect: cellular component
Further genes annotated only to more specific terms: 362
Evidence codes: EXP inferred from experiment; IBA biological aspect of ancestor; IC inferred by curator; IDA direct assay; IEA electronic annotation; IEP expression pattern; IGI genetic interaction; IMP mutant phenotype; ISS sequence or structural similarity; NAS non-traceable author statement

A membrane-bounded organelle of eukaryotic cells in which chromosomes are housed and replicated. In most cells, the nucleus contains all of the cell's chromosomes except the organellar chromosomes, and is the site of RNA synthesis and processing. In some species, or in specialized cell types, RNA metabolism or DNA replication may be absent.

Genes annotated directly: located in, IEA, continued:
suds3, sugp1, supt3h, supt4h1, supt6h, suz12a, suz12b, swap70a, sycp2l, sympk, tada1, tada3l, taf1, taf2, taf3, taf4, taf4b, taf4l, taf6l, taf8, taf9, tardbpa, tasor2, tasora, tasorb,
tatdn1, tatdn3, tbl1x, tbl1xr1a, tbl1xr1b, tbr1a, tbx18, tbx19, tbx4, tbxtb, tcf12, tcf20, tcf24, tcf3a, tcf4, tcf7, tcf7l1b, tcf7l2, tdg.2, tead1a, tead1b, tead3a, tead3b, tead4, tefa,
tefb, telo2, ten1, terf1, terf2, tesmin, tet1, tet2, tfap2b, tfcp2, tfec, tfip11, tfpt, tgm8, thoc2, thoc5, thoc6, thrab, thrap3a, thrap3b, tial1, tjp2b, tjp3, tle2a, tle2b,
tle2c, tlx3b, tmpoa, tnk2a, tnk2b, tnksa, top1b, top1mt, tox4b, tpp2, tpx2, trappc12, trim54, trip6, trmt5, trmt6, trnau1apb, trpm7, tsc2, tsc22d4, tsr1, ttf1.1, ttf1.2, ttf1.6, ttn.1,
u2af2a, u2af2b, uba2, ubash3ba, ubash3bb, ubb, ube2o, ube2t, ube2wa, ube2wb, ube4b, ubr2, ubr5, uckl1a, uckl1b, uhmk1, uimc1, uncx, uncx4.1, ungb, unm_sa1506, uri1, usf1, usf2, usp15,
usp21, usp3, usp31, usp8, vcpip1, vezt, virma, wacb, wapla, waplb, wasa, wasla, wbp11, wbp4, wdhd1, wdr12, wdr33, wdr37, wdr48a, wdr5, wt1b, wu:fa05b01, wu:fb44c10, wu:fb94b09, wu:fc30c06,
wu:fc31d10, wu:fd12e08, wu:fi42h12, wu:fj42b12, wu:fj65e12, wu:fj80f12, wu:fk19h10, wwp1, xpo1b, xpo4, xpo5, xpo7, xpot, xrcc1, xrcc4, xrcc5, xrcc6, yeats2, yy1b, zbed4, zbtb24, zbtb25, zbtb2a, zbtb2b, zbtb34,
zbtb38, zbtb39, zbtb40, zbtb42, zbtb5, zbtb7a, zbtb8b, zc3h10, zc3h15, zc3h18, zc3h6, zc3hc1, zcchc7, zcrb1, zeb2a, zfat, zfp36l1a, zfp36l2, zfp91, zfpm1, zfr, zfr2, zgc:103692, zgc:110249, zgc:112982,
zgc:113050, zgc:113102, zgc:113135, zgc:113176, zgc:113220, zgc:113295, zgc:113336, zgc:113343, zgc:113364, zgc:113372, zgc:113377, zgc:113423, zgc:113516, zgc:113518, zgc:114130, zgc:158320, zgc:162730, zgc:162936, zgc:162958, zgc:171482, zgc:171604, zgc:171901, zgc:172182, zgc:173486, zgc:173548,
zgc:173552, zgc:173607, zgc:173615, zgc:173619, zgc:173624, zgc:173742, zgc:174224, zgc:174263, zgc:174268, zgc:174288, zgc:174353, zgc:174355, zgc:174357, zgc:174564, zgc:174573, zgc:174574, zgc:174623, zgc:174646, zgc:174650, zgc:174890, zgc:174928, zgc:194215, zgc:65895, zgc:66472, zgc:66483,
zgc:91910, zic4, zmat4a, zmat5, zmiz1a, zmiz2, zmp:0000000524, zmp:0000000606, zmp:0000000634, zmp:0000000845, zmp:0000000912, zmp:0000000938, zmp:0000001003, zmp:0000001228, zmynd11, zmynd8, znf1001, znf1004, znf1005, znf1007, znf1010, znf1024, znf1027, znf1034, znf1043,
znf1059, znf1065, znf1067, znf1085, znf1086, znf1113, znf1119, znf1137, znf1140, znf1141, znf1153, znf1157, znf1169, znf1179, znf1181, znf1184, znf1186, znf148, znf236, znf271, znf281a, znf319a, znf366, znf385a, znf395b,
znf45l, znf511, znf512, znf516, znf521, znf526, znf532, znf541, znf576.2, znf592, znf593, znf618, znf622, znf638, znf644b, znf653, znf654, znf687b, znf692, znf710b, znf740a, znf800a, znf821, znf831, znf971,
znf977, znf990, znfl2a, znfx1, znhit1, zranb1a, zranb2, zrsr2, zswim7, zzz3

Genes annotated directly: is active in, IBA | located in, IEA (999):
hnf4a, isl2b, si:dkey-33c14.6, neurod4, zmp:0000000926, ippk, yaf2, si:ch73-221f6.3, dmrta2, ogg1, parp142.2, im:7147486, mtus1a, tbx3b, ctnnd1, erfl3, epm2a, chd4b, hoxb8b, lmx1a, zbtb22a, zgc:173713, otx2a, en1a, limk1b,
kdm7ab, sox9a, sox19a, ebf1a, nr2f1b, brd7, sirt5, rbm10, arxa, otud7a, foxk2b, rxrga, rarab, paxbp1, esr2b, hoxb9a, si:ch211-207i20.3, rad54l2, hoxc9a, hmgn6, si:dkey-93h22.8, tcf19l, znf513a, sp100.3, tc2n,
cdk11b, znf217, csnk1db, wtip, trip4, si:rp71-45k5.2, mcm2, nfatc2a, wiza, ddx42, crtc2, gata2a, dlx1a, ube2z, ssbp2a, spdef, znf628, hoxa5a, nfil3, meis2a, npas1, hmgn1b, mycb, ciz1a, zbtb47a,
gon4lb, hivep3b, elf3, hif1al2, cry3b, gsk3ba, klf2a, rbfox1, znf827, chtf18, sp8b, tshz1, si:ch211-241e1.5, hey1, gabpb2a, si:dkey-253d23.2, hoxb10a, tbx15, zfhx3b, si:cabz01021433.2, baz2a, jazf1a, si:ch211-148l7.4, pdik1l, hoxa9a,
znf536, si:ch73-144d13.7, nkx3.3, neurog1, zgc:113119, ptbp2b, nr0b2a, cdkl1, smndc1, si:ch73-181d5.4, hoxa11b, mef2ca, meig1, smc1a, pbx1b, usp4, si:ch73-144d13.5, hoxa3a, prdm4, si:ch211-261d7.6, dlx5a, dachb, cramp1, nr4a3, zbtb46,
phf12b, purg, ncaph2, ncoa3, hoxb5b, tfcp2l1, prkcbp1l, pax1b, prkaa1, irx6a, mazb, si:dkey-89b17.4, camta1a, sp6, cdk19, si:dkey-237m9.1, ptpa, blm, kdm2aa, hmgn3, atxn1l, cdx4, tcea3, dcps, ebf3a,
ccnt1, kdm2ab, jarid2a, si:dkey-210j14.3, sltm, ptbp3, tfe3b, foxp4, evx1, bhlha9, hoxc3a, cxxc5a, rad17, ezh1, foxn2b, kdm4aa, si:ch211-86h15.1, foxa2, psmb9a, arid5b, mki67, sox19b, nkx1-2a, mxd3, nfx1,
etv4, atoh1a, hist2h3ca1, ubap2b, znf513b, srpk3, xpo1a, ccndbp1, glis3, rx2, bcl6aa, si:dkey-226l10.6, stat2, si:ch211-276c2.4, nab1b, nsd2, tiparp, scml4, hoxb6b, anp32e, si:dkey-34m19.3, rerea, sox1a, tfdp1b, si:dkeyp-53d3.3,
arid3c, gmnc, ppil4, ptbp2a, mafa, crtc3, hey2, meox2a, rbbp6, hlfb, sfmbt2, rbfox3b, sh3bgrl2, pax2a, im:7160358, si:dkey-94l16.4, chd6, stat4, si:cabz01069013.3, si:dkeyp-69b9.3, hoxa13a, msx2b, mbtd1, afg2b, si:ch211-212k18.5,
foxl3, si:ch1073-224n8.1, foxf2b, samd1b, atrx, per2, arnt, lbx1b, kmt5ab, bhlhe22, lbx1a, onecut2, ehmt1b, zgc:114046, wdr20b, znf1053, polh, gmeb1, dmtf1, si:ch211-202h22.10, phc3a, fosl1a, fosl1b, sox2, foxe1,
si:dkey-261m9.6, phox2a, csrnp2, bmal1b, sra1, si:ch1073-335m2.2, znf740b, sox5, egr2a, vsx1, si:ch73-40a17.4, rexo4, hoxa1a, igf2bp3, zgc:101130, cry3a, irf2b, hoxb1a, hist2h3c, myrfl, bcl11bb, cebpz, gtf3ab, rereb, hspa4l,
celf1, chaf1b, sp3b, rfx7b, nacc1a, hoxd13a, vax1, znf1035, dlx2a, etv5a, gtf2ird1, celf3b, zgc:153115, tcerg1b, tdp1, irf5, sp3a, hoxc1a, nr2f6b, mxi1, znf326, dlx2b, chd4a, barx1, prdm15,
dclre1c, fezf2, brd1b, heyl, rrp1, irf9, npas3, prrx1b, si:dkey-77f5.8, tbx6, cdc25d, rgs7bpb, mybl1, rgs7bpa, inka2, chd1, sox21b, pbx3a, zgc:158517, satb1b, foxj3, kdm5ba, nkx6-2, rxraa, fyrd1,
spopla, mtpn, creb3l3l, si:dkey-172o19.2, apex1, zgc:171673, dnmt1, maza, akirin2, mafaa, mdn1, znf207b, sall3b, tbx16l, prkacaa, nr1d2a, brpf3b, tnni3k, irf6, mad2l1bp, eve1, sp9, si:cabz01032474.1, znf995, si:zfos-932h1.3,
clp1, chd3, fignl2, si:ch73-368j24.11, foxk2a, dyrk1ab, edf1, mnta, hist2h2l, mef2cb, zgc:174653, znf281b, dclre1a, hipk3b, rbm5, stat1b, cxxc5b, rybpa, otud7b, hoxa11a, srsf6a, rxrab, si:ch211-284e13.5, tceanc2, clk4a,
fosb, pparaa, phox2ba, cdk8, brd3a, znf142, tgif2, tnpo1, chd9, znf410, rif1, otx1, pnkp, csnk1da, znf292a, foxd3, mllt10, si:ch211-142b24.6, parp14rs2.1, xpc, h2az2a, si:ch211-114c17.1, znf646, si:ch73-299h12.8, pcnp,
si:dkey-262g12.10, sp1, oip5, si:ch211-207i20.2, hmx3a, nfkbil1, zhx2b, tox4a, phc2b, sim1a, nkx2-9, ppm1aa, znf1167, nr1h3, sp100.1, rarga, sumo2a, znf319b, hnrnpul1l, trim33, onecutl, fezf1, si:dkey-1b17.9, hoxa9b, sp2,
stat3, dlx3b, lig3, nmnat1, rbpjl, usp11, ssbp3a, ewsr1a, klf11a, hoxb6a, parp12a, rreb1a, zbtb10, foxg1b, znf16l, stag2a, rreb1b, ccnt2a, hoxa10b, ebf1b, nr1d1, u2surp, si:dkey-30k6.5, znf1174, wu:fb93c02,
olig1, smarca1, mtdhb, znf384a, hoxb7a, rfx4, gsc, si:ch211-269e2.1, si:ch73-158p21.7, zgc:152968, crx, rxrbb, hmgb1b, vezf1a, nrf1, sall1a, rbm24b, tcf23, zfp64, ppp1r13bb, ighmbp2, znf219, myocd, cdkn1ba, hoxd3a,
tp53bp1, scml2, hsf1, clk4b, prop1, wu:fj13e08, pnrc1, l3mbtl1b, cul2, mybl2a, ppp5c, tbx3a, scxb, znf395a, zfpm2a, fli1rs, cdca5, neurod6a, her8.2, zgc:162972, cul5a, ylpm1, neurod2, chd2, tfap4,
skor1b, si:ch73-59f11.3, bcl11ab, znf385d, scxa, pprc1, zgc:171599, tbx21, sox18, bach2b, cica, alkbh8, nsmfb, si:ch73-382f3.1, ches1, myb, akap8l, prdm16, creb5a, atm, si:dkey-23a13.22, hic2, klf6a, nova2, ebf2,
raraa, elk1, fgf1a, fam193b, papola, mdc1, fosl2l, hmbox1b, ubap2a, nthl1, hoxb5a, zgc:110158, hoxc6b, rbm6, psmb7, znf710a, fhl2b, klf5b, si:ch211-198a12.6, zgc:173705, usp25, cmpk1, thrb, foxj1b, npas4l,
l3mbtl1a, wee1, myt1a, mxd1, pds5b, usp10, si:dkeyp-2e4.5, si:ch211-161m3.6, mcm3ap, arid4b, wizb, foxd1, hist1h2a10, patl2, zhx3a, znf865, tp53bp2b, irf2bp2a, jupb, purab, prkdc, wu:fe17e08, osr2, kpna3, lig1,
psmb10, lhx8b, zeb1a, hoxb8a, jpt1b, si:ch211-161c3.6, carnmt1, rorcb, tal2, mcm8, sox21a, si:ch73-52f15.5, ptbp1b, tet3, fus, nkx6-3, egln1b, nr1h5, spen, ercc6, si:dkeyp-84f3.5, ubtf, shox, gtf3c2, si:ch211-253b8.2,
si:ch1073-153i20.5, ikbkg, arid3b, tbx2a, crtc1a, foxd2, znf569l, nsd3, zfhx3a, prdm5, mrtfab, irx4b, foxo4, zbtb21, hoxa13b, iws1, nkx1-2b, zfhx4, ino80da, hivep2a, ino80db, srpk2, znf207a, ppp1r13ba, irf7,
hivep1, si:ch73-60h1.1, foxf1, lhx4, msc, si:dkey-23a13.17, tada2b, cdkn1a, celf3a, hnf4g, gata1b, wdr20a, lbx2, hoxd9a, dlx4a, nr1d4a, si:cabz01054394.6, usb1, helt, sf1, spi1a, mixl1, pbx2, prpf39, tbx20,
kdm7aa, mgaa, pttg1, si:dkey-261m9.19, zbtb44, tfap2d, parp9, hnf1bb, psip1a, arvcfa, zbtb8a, deaf1, esco1, kat6b, mafk, nsd1b, zbtb11, ube2ia, gmeb2, rexo1, si:ch73-266f23.3, wee2, zbtb48, jdp2b, per1a,
zgc:77151, mettl18, si:dkeyp-53d3.5, hand2, rfx3, znf1003, ipo5, mafba, zgc:113030, sgk1, igf2bp1, bcorl1, drap1, tox3, znf1008, baz2ba, tada2a, api5, tsc22d3, tlk1b, zbtb18, spoplb, mnd1, kdm4ab, hltf,
hmx2, si:dkey-57k17.1, elk4, si:ch73-368j24.12, gcfc2, gchfr, rybpb, irf3, creb3l1, kdm1a, si:ch1073-127d16.1, si:cabz01063885.1, zgc:162962, rnf20, si:dkey-30f3.2, si:ch211-107m4.1, rbm15, si:zfos-128g4.1, foxg1c, hoxc6a, zbtb22b, prmt2, rhno1, cdk20, rx1,
samd1a, neurod6b, h1l1, mid1ip1a, stag1a, rragcb, tlk1a, zgc:173721, nr2f5, pole4, lhx2b, zbed4l2, ubc, hoxa2b, zbtb3, tnfaip3, si:ch211-89o9.6, parp12b, pax6a, egln1a, dlx6a, msh3, irx4a, hoxd10a, purba,
fev, hmx3b, lhx5, scaf4a, znf648, hivep3a, en2a, jpt2, cdca7l, rad54b, igf2bp2a, si:dkey-79d12.4, znf292b, jarid2b, recql4, si:cabz01054394.7, msx1b, tlx2, rlim, hnrnpua, rfc2, hoxd11a, nlk2, ark2cb, si:ch211-153j24.3,
rfx1b, znf384b, foxj2, celf4, znf1046, sebox, chd7, dclre1b, nab1a, ahnak, tbx22, myrf, foxj1a, atf5b, zgc:152774, si:ch211-117k10.3, znf367, cicb, mxd4, suv39h1b, srrm2, smarca5, znf1162, dyrk1b, insm2,
xrn2, fosaa, atoh1c, en2b, nr2f1a, ldb2a, rtel1, adnpb, arid4a, swap70b, ppargc1b, pax3b, msx2a, hoxc5a, asf1bb, pitx3, hoxc10a, cabin1, lhx2a, vgll1l, lhx9, dmrt1, cdyl, anp32b, znf1136,
gli1, fbxo25, si:ch211-246m6.4, her4.3, helq, csrnp1b, znf652, foxq1a, znf1102, bmal2, etv5b, zgc:174310, ubp1, bcl11ba, gata2b, hoxc13a, msx3, vax2, znf1040, gata3, tox, tsn, cenpp, csrnp1a, tlx3a,
rbfox3a, si:cabz01054394.5, si:ch73-221f6.1, znf1117, hmgn7, nfkbiz, lhx3, si:ch73-252i11.1, phf19, rax, smarcb1a, sox8a, hmgn1a, phf11, adnp2a, zbtb12.1, zgc:110216, ncoa1, her8a, zgc:171506, egln3, epas1a, cdca7a, spi2, rxrgb,
pax6b, cul4b, dusp5, nfatc2b, tcea2, elf2b, hoxb2a, znf1069, erfl1, rragd, pparda, foxa, ptena, ssbp2b, pus1, zgc:171422, tp53rk, g2e3, znf276, vgll3, si:ch211-241b2.4, egr2b, irf2bp1, arxb, rargb,
irf2bp2b, ttf2, nexmifa, gsk3bb, trim66, lin54, stag2b, isl2a, dnmt3ba, zfhx2, irx5a, fen1, unm_sa38659, mafga, zgc:172128, ubap2l, atf6, barx2, si:cabz01071912.2, parp10, sox1b, prpf4ba, gadd45aa, nap1l4a, osr1,
zc3h3, parn, kmt5b, si:dkey-154p10.3, tsc22d1, gpbp1l1, znf280d, hivep2b, zbtb35, tcerg1a, im:7153199, thyn1, hmbox1a, kdm5bb, hoxb3a, foxn3, si:cabz01071911.4, prdm2a, si:ch211-161m3.2, pitx2, mapk14b, znf296, onecut3a, emx1, myf6,
alx4a, si:cabz01069015.1, si:ch73-367f21.6, parp14rs1, ube2ib, si:dkey-119f1.1, klf3, znf423, rxrba, si:ch211-165g14.1, dcun1d5, si:ch211-79k12.2, hmx4, her4.4, tox2, bcor, si:ch73-347e22.4, tnksb, mcm3, elf1, sox3, cul3a, fli1, znf770, znf982,
brpf3a, cdkn2d, eif1ad, si:dkey-66i24.8, hbp1, otx2b, asf1ba, hoxc13b, kdm5c, sox14, sumo2b, ark2ca, usp28, mid1ip1b, si:dkey-14k9.3, zfx, fbxl3l, ssbp4, grhl2a, zup1, prkaa2, prdm1c, znf644a, prdm8b

Genes annotated directly: is active in, IBA | located in, IEA; ISS (31):
- adrm1 (ADRM1 26S proteasome ubiquitin receptor)
- bkgd (beta-keto-L-gulonate decarboxylase)
- ddb2 (damage specific DNA binding protein 2)
- esr1 (estrogen receptor 1)
- fam50a (family with sequence similarity 50 member A)
- mettl3 (methyltransferase like 3)
- ncapg2 (non-SMC condensin II complex, subunit G2)
- ncoa2 (nuclear receptor coactivator 2)
- phc2a (polyhomeotic homolog 2a (Drosophila))
- rfx2 (regulatory factor X, 2 (influences HLA class II expression))
- rnf8 (ring finger protein 8, E3 ubiquitin protein ligase)
- roraa (RAR-related orphan receptor A, paralog a)
- rorab (RAR-related orphan receptor A, paralog b)
- setdb1a (SET domain bifurcated histone lysine methyltransferase 1a)
- setdb1b (SET domain bifurcated histone lysine methyltransferase 1b)
- setdb2 (SET domain bifurcated histone lysine methyltransferase 2)
- sf3b3 (splicing factor 3b, subunit 3)
- smn1 (survival of motor neuron 1, telomeric)
- suv39h1a (SUV39H1 histone lysine methyltransferase a)
- tbx1 (T-box transcription factor 1)
- tbx2b (T-box transcription factor 2b)
- tfap2e (transcription factor AP-2 epsilon)
- ticrr (TopBP1-interacting, checkpoint, and replication regulator)
- tle3a (TLE family member 3, transcriptional corepressor a)
- tle3b (TLE family member 3, transcriptional corepressor b)
- tp53 (tumor protein p53)
- ublcp1 (ubiquitin-like domain containing CTD phosphatase 1)
- vdra (vitamin D receptor a)
- vdrb (vitamin D receptor b)
- wtap (WT1 associated protein)
- znf711 (ZFX family zinc finger ZNF711)

Genes annotated directly: located in, ISS; IEA (247):
acbd6, actb2, actr2a, actr2b, agbl5, aldh7a1, apc, arglu1a, arglu1b, arl3b, ascc3, atosa, babam1, babam2, bag6l, bap1, baz1b, bcas2, btbd6b, cactin, calcoco1a, carm1, casc3, catip, cdc14ab,
cfap20, cfap299, cfap36, cibar1, cnot1, cnot9, cops2, cops3, cops4, cops5, cops9, cpsf6, cse1l, csnk2b, ctc1, ctnna2, cwc15, cwc22, cwc27, cygb1, cygb2, dcaf12, dnajc2, dnajc27, dpf3,
dph1, dpp9, dusp29, ecsit, edc4, eef1akmt2, eef2b, eif4a3, eif5a, elp2, elp4, elp6, emp2, erh, esrp1, esrp2, exosc9, fbxl5, fbxw11a, fbxw11b, fh, firrm, flad1, flt4, gapdh,
gle1, glyr1, gnl3, gpkow, gpn3, hapstr1b, hdac10, hdac3, hdac8, hhex, hormad1, hpda, ift38, ikzf5, ilf2, ilf3b, impdh2, inppl1a, inppl1b, ints10, ints12, kansl3, kctd13, kctd15b, keap1a,
keap1b, kif22, lhpp, loxl2a, loxl2b, loxl3a, loxl3b, lrwd1, lsm7, mab21l1, map2k6, mcmbp, mcrip1, mepcea, mettl1, mettl5, mical2b, mical3a, mical3b, mindy3, mms19, mms22l, msl1a, mysm1, naa20,
naa38, naa50, nabp1a, ncoa4, ndc80, ngdn, nipbla, nipblb, noc4l, notch1a, nr5a2, ntmt1, ntmt2, nudt1, nudt21, osgep, pcgf1, pih1d1, polr2g, pou4f3, ppm1h, ppp2r3c, prkcbb, prkrip1, prmt6,
prmt7, prpf31, prpf38a, rad21a, rae1, ran, ranbp9, rbbp8, rbmx, rbpms2a, rcc2, rgs8, rnf14, rplp0, rps3a, rps7, rpusd4, rsrp1, rtraf, ruvbl2, saal1, saxo6, sde2, selenbp1, sephs1,
sfr1, shfl, shoc2, si:dkey-25e12.3, si:dkeyp-118h3.6, skic8, slc30a9, slc39a9, slf2, slu7, smad1, smarcal1, smcr8a, smcr8b, smg5, smg7, smu1a, smurf2, snrpe, spast, spata2, spc24, src, srgap2, ssuh2rs1,
steep1, stk3, stn1, supv3l1, svep1, syf2, tbp, tbpl1, tdp2b, tenm4, tent5c, terf2ip, thap11, thoc1, thoc7, tigara, tigarb, timeless, tmub1, tonsl, tradd, traf6, trappc2, trnau1apa, tslig1,
ubl4a, ufl1, upf1, upf3a, upf3b, usp16, usp22, usp44, usp45, wdr11, wdr48b, wdr82, xpo6, yars1, yju2, yju2b, ythdf2, znf346, znf574, znf687a, znf76, zng1a

Genes annotated directly: is active in, IBA (493):
agap2, agap3, ago2, ago3a, ago3b, ajuba, ak9, aktip, alpk3b, ankra2, anxa11a, aplf, aptx, arhgef5, arih1l, atad5a, atad5b, atmin, atr, atxn7, axin2, bag4, bcl3, bmp2k, bnc1,
bnip3, bnip4, bora, brca2, brwd1, btg3, bub1, bub1ba, calb1, carf, casz1, cc2d1a, cc2d1b, ccar1, ccar2, ccdc124, ccdc174, ccdc59, ccdc69, ccna1, ccni2, ccnjl, ccnl1b, ccnp, ccnq,
cdan1, cdc25b, cdc7, cdca4, cdk10, cdk12, cdk13, cdk14, cdk15, cdk16, cdk17, cdk18, cdk6, cdkn2, cdt1, cenpf, cetn2, cetn4, cgasa, chek2, ciarta, ciartb, cipca, cipcb, cirsr,
cks2, clip2, clip3, cpeb2, cpeb3, cpeb4b, crebrf, crlf3, cryabb, csnk1g1, csnk1g2a, csnk2a2b, cxxc4, dapk2a, dazap1, dclk3, ddx10, ddx17, ddx3xa, ddx3xb, ddx46, ddx5, ddx51, def6a, def6b,
def6c, depdc1, dhx30, dhx36, dicer1, dnase1l1, drl, drll.2, dtymk, dusp16, dyrk2, ecpas, eef1e1, eef1g, eif4ba, eif4bb, eif4h, eif6, elac1, fabp10a, fabp10b, fabp1a, fabp1b.1, fabp1b.2, faf1,
fam111a.1, fam120b, fbxo38, fbxo43, fgf12a, fgf12b, fgf13b, fign, fxr1, gamt, ggnbp2, gid8a, glrx3, gpatch1, gpatch2, gpatch8, gpx4a, gpx4b, gtf3c3, hace1, hdhd3, henmt1, hnrnpa0a, hnrnpk, hnrnpub,
hspa14, hspa1b, hspa8, hspa8b, hspb9l, igf2bp2b, inpp5e, ip6k1, irak1, irak3, isg15, itpa, itpka, itpkb, itpkcb, jade2, jade3, jmjd4, jmjd8, kcnip3a, kif11, kif20a, kif20ba, klhl31, klhl43,
knl1, kpna1, kpna5, kpna6, kpnb1, las1l, lats2, lbhl, lcorl, leng8, lin28aa, litafd, lmcd1, lmo3, lmo4lb, lpin1b, lpin2, lrpprc, lrrfip1b, ltv1, maea, mapk12a, mapk13, mapk15, mapk9,
mbd6, mcmdc2, mdfic, meak7, meiob, meioc, mettl23, mlf1, mob2b, mplkip, mrpl44, msh5, mus81, mxa, mxb, mxc, mxd, mxe, mxf, mxg, myg1, n4bp2l2, naif1, ncapg, ncoa7a,
nedd8, nek7, ngly1, nos1, npat, nucleolin, nudt3b, nudt4a, nupr1b, oaz1a, oaz1b, oaz2a, optn, ovca2, oxr1a, oxr1b, pabir2, pabpc1a, padi2, pald1a, pank1a, pank2, pank4, parga, pargl,
pbxip1a, pbxip1b, pcbp3, pdcd2, pgbd5, phc3b, phf13, phf2, piezo2b, pin4, pithd1, piwil1, pkia, pkib, pkig, pkp1b, pkp3b, pla2g4aa, pla2g4ab, plk2a, plk4, pno1, pogza, poldip3, ppef1,
ppef2a, ppm1ab, ppm1bb, ppm1f, ppp1cc, ppp1r11, ppp1r8a, ppp2r1ba, ppp2r5a, ppp2r5b, ppp4ca, ppp4cb, ppp4r2a, ppp4r2b, ppp6r2b, ppp6r3, prcc, prdm2b, prickle1b, prkag2a, prkag2b, prkag3b, prkra, prmt1, prr11,
prr7, psip1b, psmd1, psmd9, psmg1, pspc1, ptges3l, ptp4a3b, ptpn2a, pttg1ip2, pttg1ipa, pus7l, pycard, rabl6b, rack1, rai2, ralyla, ralylb, rbm46, rbms1a, rbms3, rbp1.1, rbp7a, rcan2, rfxap,
rgs12a, rgs12b, rgs14a, riok2, rnaseh1, rnf111, rnf25, rrn3, samd7, sap30bp, sbno2b, scaf4b, scai, scgn, scnm1, senp2, senp3a, senp5, senp6a, senp7b, serbp1a, serbp1b, sertad2a, sertad3, setd3,
sgk2b, shld2, si:busm1-105l16.2, si:ch1073-303d10.1, si:ch1073-390k14.1, si:ch211-132b12.7, si:ch211-13c6.2, si:ch211-13f8.1, si:ch211-154o6.3, si:ch211-15d5.11, si:ch211-163b2.4, si:ch211-195b13.1, si:ch211-202h22.8, si:ch211-202h22.9, si:ch211-220i18.4, si:ch211-222l21.1, si:ch211-223a21.4, si:ch211-225h24.2, si:ch211-250g4.3, si:ch211-260e23.9, si:ch211-261d7.3, si:ch211-285c6.3, si:ch211-59o9.10, si:ch211-89o9.4, si:ch73-109d9.3,
si:ch73-15b2.5, si:ch73-236c18.8, si:ch73-236c18.9, si:ch73-41e3.7, si:dkey-100n23.3, si:dkey-103i16.6, si:dkey-109j17.5, si:dkey-10c21.1, si:dkey-121a11.3, si:dkey-192d15.2, si:dkey-1k23.3, si:dkey-228b2.6, si:dkey-42i9.4, si:dkey-79d12.5, si:dkey-88n24.5, si:dkeyp-115e12.6, si:dkeyp-121d2.7, si:dkeyp-75b4.8, si:rp71-1d10.8, sik1, sik2a, sik2b, sirt3, slc4a1ap, smarcd2,
smarcd3a, smarcd3b, smyd1a, snd1, srrd, stox2b, sumo3a, sumo3b, swt1, synpo2a, synpo2b, synpo2lb, tarbp2, tcerg1l, tesk1a, tesk1b, tex10, tex264b, thap1, thumpd1, tmem250, tnpo2b, tob2, top3a, tp53inp2b,
trib1, trip13, trmt1, trmt10a, trmt10b, trmt10c, trmt1l, tshz3a, tsr2, ttbk1a, ttbk2a, ttbk2b, ttk, uacaa, uba1, uba3, uba6, ube2e3, ube2v2, ube3d, ube4a, ubl5, ubn2a, ubox5, ubxn2a,
urm1, usp12b, usp13, usp24, usp30, usp34, usp36, usp37, usp40, usp42, usp46, usp47, usp5, vrk2, wbp2, wdr76, whr1, xrn1, xrra1, yod1, zbed4l1, zbtb41, zc3h11a, zc3h12aa, zc3h12ab,
zgc:110045, zgc:110269, zgc:113363, zgc:163098, zgc:174703, zgc:56106, zgc:86598, zmp:0000000529, zmp:0000000881, znf1077, znf1078, znf335, znf451, znf462, znf608, znf609a, znf804a, znf804b

Genes annotated directly: is active in, IBA | located in, ISS; IEA (204):
adat2 prdm9 foxn4 celf2 ntaq1 brf2 agtpbp1 top2a ncbp2 cnot6l polb wdr4 ezh2 tprkb atf7ip ccnd1 elp3 cmtr2 nol9 mad2l2 adi1 hopx mettl14 mapk8b vcp
smc5 myclb tdrd3 inka1a mrnip mapk14a npas4a aurkb hoxb1b phf23b atoh8 arih1 rnmt dmbx1b cdin1 airim six1b lmo2 lmo1 jmy dtl ccnf ptf1a phf14 ccne1
sprtn rad54l tma16 tdrd9 qtman nr6a1b elp5 hpf1 usp48 nosip hoxb13a nmd3 qkia ncbp3 setd7 rbm7 arb2a anp32a smyd2b neurod1 sumo1 rpap2 kmt5aa rag1 waca
alx1 smarcad1b n4bp1 abraxas2 creb3l2 ddx11 rnf168 myca znf143b egr1 nsmce1 sod1 rangrf vrk1 abitram chd8 chaf1a mycla znf488 rbbp4 nkx2.2a smg1 adprs patl1 foxp1b
fbxo5 hoxc8a bsx vsx2 abraxas1 znf830 znf385b primpol klhl15 banf1 dnd1 ccnk pds5a axin1 smyd4 crebl2 rbm47 ccdc85b pnrc2 top2b park7 dmbx1a ufm1 rtcb maf1a
zgpat smyd2a znf143a brd9 hikeshi nr6a1a chd1l setd6 jade1 esco2 gcna trrap rbm24a pcif1 nxn hsf4 exo5 crbn fan1 bccip dbr1 insm1a pkp2 znf704 dcun1d4
adat3 smarcad1a purbb ufsp2 h2ax cmtr1 psmb1 dtwd1 ripply3 flii naa40 sirt2 ilrun khdrbs2 six1a prdm13 exo1 foxo1a mycbp2 alkbh6 mvp dnph1 psmg2 rbbp7 spop
rfx6 dlx4b batf atf4a inka1b creb3l3a mettl16 kdm8 cdk9 lhx1a phf23a ripply2 foxc1a midn tlk2 znf750 atoh7 insm1b hoxc11a litaf zgc:103482 phf8 qki2 foxc1b foxo1b
samhd1a hdgfl2 gid8b rmp64

Genes annotated directly: located in, ISS (7):
- setd1ba (SET domain containing 1B, histone lysine methyltransferase a)
- alkbh5 (alkB homolog 5, RNA demethylase)
- riox1 (ribosomal oxygenase 1)
- siah1 (siah E3 ubiquitin protein ligase 1)
- prkci (protein kinase C, iota)
- spdl1 (spindle apparatus coiled-coil protein 1)
- pierce1 (piercer of microtubule wall 1)

Genes annotated directly: is active in, ISS | located in, ISS; IEA (10):
ambra1a, ambra1b, ctps1a, ints15, ints3, ints6l, ints7, rnf2, trnt1, tssc4

Genes annotated directly: is active in, IBA | located in, ISS (8):
- chfr (checkpoint with forkhead and ring finger domains, E3 ubiquitin protein ligase)
- cpeb1b (cytoplasmic polyadenylation element binding protein 1b)
- cpeb4a (cytoplasmic polyadenylation element binding protein 4a)
- jmjd6 (jumonji domain containing 6, arginine demethylase and lysine hydroxylase)
- lin28ab (lin-28 RNA binding posttranscriptional regulator Ab)
- rgn (regucalcin)
- rnf169 (ring finger protein 169)
- usp12a (ubiquitin specific peptidase 12a)

Genes annotated directly: located in, IEA; ISS (16):
bud31, hexim1, inip, kat2a, kat2b, khdc4, larp7, magoh, mdm2, mdm4, nbn, nhej1, rbm8a, rpa1, sart3, tipin

Genes annotated directly: is active in, ISS; IBA | located in, ISS; IEA (7):
brat1, foxi3a, foxi3b, ints11, prdm10, zc3h14, zranb1b

Identifier: GO:0005634
Synonyms: cell nucleus
Parent terms: is a intracellular membrane-bounded organelle
Child terms with annotated genes: nuclear envelope (138); nuclear lumen (723); germ cell nucleus (5); pronucleus (2); nuclear protein-containing complex (591)
